microRNA set: regulation of inner ear auditory receptor cell fate specification (GO:0042669)
Species: Homo sapiens
Database: miEAA, GO Annotations indirect mature

microRNAs (15):
hsa-miR-202-5p, hsa-miR-25-3p, hsa-miR-32-5p, hsa-miR-335-5p, hsa-miR-337-3p, hsa-miR-363-3p, hsa-miR-367-3p, hsa-miR-377-3p, hsa-miR-455-3p, hsa-miR-4659a-3p, hsa-miR-4659b-3p, hsa-miR-6516-5p, hsa-miR-6875-3p, hsa-miR-92a-3p, hsa-miR-92b-3p
